Transcription factor: FOXJ2 (forkhead box J2)
Species: Homo sapiens
Database: ChEA3 tissue library, lymphatic
Content: genes co-expressed with the factor in samples of this tissue

Co-expressed genes (300):
SIN3A, USP42, RNF38, ZNF319, NR3C1, RFFL, KDM3A, PTGES3P1, PHACTR4, GTPBP1, MBP, USP27X, CCSER2, BICRAL, P2RY10, AMIGO1, MECP2, TBX19, CNOT6L, LRFN1, CNNM4, BAZ2A, KLF7, ATXN7L1, DUSP8P5,
JHY, ZNF14, KMT2E, TAF9BP1, DDI2, TAF3, NFATC2, OTULINL, ZBTB5, DOK6, KCNA3, ELMOD1, GPR155, CLIP4, PHF20, TAB2, FOXJ3, TAMM41, KDM2A, ELF1, IGKV3-7, CDKN1B, CEP120, CWC22, SARAF,
RELA, SIK3, PSPN, CXCR4, PCNX2, TMEM50B, TP53BP2, SRSF8, GPR183, PCGF5, ZDBF2, CCDC93, SYNJ1, TRAV29DV5, ZBTB4, LEPROTL1, EMSY, TRAV23DV6, FOXO1, FGF9, TRAV14DV4, SMAD7, SLC2A3, WIPF1, LFNG,
CRIPAK, PIK3R1, POM121C, PPTC7, TBP, BRD2, PHC3, MXI1, KCTD6, CYP51A1P2, USP36, GIGYF2, RNF19A, CRYBG1, SLC30A8, WDSUB1, SMAD3, UBASH3A, TPT1P10, KMT2A, EIF3FP3, PRKX, ACVR1C, EIF4A1P5, IKZF5,
NCOA6, RMC1, NIPBL, CDC42SE2, ZBTB40, H2BC19P, NELL2, SP2, SLC9B1, TTC39B, RPL5, USPL1, TTC22, PPP2R5C, HIPK1, TRAPPC10, PRRC2C, ZNF514, RPL36AP48, JMY, CASC3, HECA, PABPC1, HSF2, POGZ,
SCAF8, PRPS1P2, RP11-213G2.3, IGHV2-70, TRAV36DV7, CRLF3, ZNF829, RP5-877J2.1, RFX3, PIGCP1, KAT6A, ASXL2, RP11-548H18.2, CTD-2370N5.3, CBL, RCOR1, CCDC178, RP11-287D1.3, TESK2, RP11-216N14.7, PHF12, GATAD2B, PRDM10, RP11-472B18.1, PAQR8,
IGHV1OR15-3, IGLV5-37, RP4-635A23.4, WDR44, KCNG4, ZBTB11, C17orf67, RP11-46A10.6, STAT5B, KANSL1, CPEB3, C2orf69, TBC1D3JP, FAM74A4, CTD-2017C7.3, TTC23L, FTH1P11, SIMC1, MOAP1, NAP1L1P2, RP11-540D14.8, PDILT, SLC25A53, CTC-329H14.1, ADGRF3,
RP11-536C10.12, TMX4, FABP5P11, RP11-326E7.1, TRAV12-3, CTD-2561J22.3, CBX3P9, CREBBP, KRT8P31, IKZF1, CXCL3, RP11-261C10.8, ATXN7, ZFYVE9P1, TCEAL6, CHD2, IQGAP2, MEMO1P1, RP13-383K5.4, EDAR, HELB, HIVEP1, MPRIPP1, OR14K1, ARL4C,
PCDHB11, HNRNPUL1, HPCAL4, LPIN2, PUDPP2, FLACC1, ZNF394, CRTC2, SF3A1, BRD10, PDZD7, SRCAP, HK2P1, ATXN1L, CBX3P1, FBXL16, ZNF835, RP11-329A14.1, FADS6, RP11-117N2.2, CRTC3, FTH1P12, RP11-397G5.2, EZR, BCORL1,
OR7E26P, RP11-618P17.4, UNC93B3, RPRD2, CBFA2T2, NEXMIF, WNK1, CRIPTOP5, TGIF2-RAB5IF, CD5, KCNK3, N4BP2L1, PRDM4, TRAV26-1, TNIK, ETS1, VDAC1P4, CNGA1, RPL26P19, RUNX3, DNAAF8, ZNF614, KRT18P39, GPRIN3, PRR14L,
AUTS2, POLR2CP1, SLFN5, SPOCK2, CD28, ACSBG2, ITK, RP13-93L13.1, MS4A6E, ZNF264, SAMD4B, ZNF331, THRAP3P1, PMP2, CCDC186, MPHOSPH8, EPCIP, NDST2, CYLD, GPBP1L1, DNAJC21, ABLIM1, MRO, NUP153, AC024060.1,
APOOP3, PRUNE1, GPR132, SRRM1, MAGOH2P, TCF20, RPL13AP25, IGLV3-10, TNFSF9, RIOK1, RP11-100N21.1, TUBBP2, SP1, ZNF208, WAC, DDX18, RFX7, AC068522.4, SELL, RP11-228M15.1, RORA, ADAM3A, CTD-2026D20.3, ATP8B5P, BRD3
